Organism: Homo sapiens
Source: miEAA, miRPathDB KEGG mature

microRNAs (14):
hsa-miR-219b-5p, hsa-miR-664a-3p, hsa-miR-585-3p, hsa-miR-196b-5p, hsa-miR-6786-3p, hsa-miR-6821-5p, hsa-miR-1268a, hsa-miR-1268b, hsa-miR-9-3p, hsa-miR-5089-3p, hsa-miR-550a-3p, hsa-miR-3142, hsa-miR-6816-3p, hsa-miR-1-3p

microRNA set: Circadian entrainment
